actin filament (GO:0005884)
Caenorhabditis elegans, WormEnrichr library GO Cellular Component GeneRIF Predicted zscore

Set type: genes predicted for the term from their co-expression with genes already linked to it

Genes (200):
W05F2.4, tmc-2, rrc-1, hum-6, Y39G10AR.11, dex-1, plc-1, mig-39, vab-19, pac-1, mlk-1, hlb-1, rig-1, F11D5.1, slo-1, tax-6, gid-2, gogo-1, gpb-1, nlr-1, hif-1, hum-4, tag-278, emb-9, lin-14,
syg-2, cor-1, cdh-1, mca-3, H11E01.3, lin-17, apl-1, osg-1, ptp-1, bam-2, rbc-1, pat-12, max-1, dys-1, exc-7, col-99, zoo-1, ephx-1, mig-6, tmem-24, atgp-1, deb-1, nab-1, hda-4, F13D2.1,
mrp-1, sup-37, par-1, gldi-9, dapk-1, tns-1, gei-1, unc-112, unc-116, R03H10.2, unc-82, tln-1, gei-8, acy-3, madd-2, dip-2, dre-1, magi-1, Y64G10A.7, dep-1, gck-4, unc-16, sma-1, klc-2, egl-30,
K09F5.6, noca-2, frm-3, aex-3, egl-19, W01C8.5, igcm-1, tub-2, unc-33, ptp-3, jmjd-3.1, hbl-1, unc-70, vab-10, let-805, chts-1, ddr-2, let-2, dnbp-1, unc-83, rig-6, rgl-1, F43B10.1, egl-8, unc-44,
W03G11.4, bicd-1, mig-10, clec-78, sma-9, C34F6.10, tsp-14, sorb-1, blmp-1, nhl-1, myo-3, zfh-2, gly-6, dlg-1, wdfy-3, zag-1, C06B8.7, F10G8.8, alg-1, fmil-1, wdr-62, inx-1, lin-59, cdh-9, lim-8,
klp-3, T28D6.4, ajm-1, ZK287.1, jph-1, rpm-1, unc-53, pat-2, C11E4.6, plx-1, crb-1, F25F8.1, unc-68, fmi-1, frm-7, fdgt-1, kin-29, syd-2, nhr-3, let-526, grdn-1, col-76, mig-38, uig-1, syg-1,
egl-44, ketn-1, ldb-1, lrk-1, grh-1, spc-1, clc-8, kin-2, F42C5.9, pat-4, rig-3, eps-8, F07A11.4, rga-9, plx-2, unc-73, frm-5.1, zfp-1, unc-52, B0198.3, prmn-1, che-3, F14B8.5, atf-2, spv-1,
ten-1, exc-5, egl-15, ttyh-1, apa-2, cdh-5, jac-1, fln-2, ltd-1, soc-2, set-19, F54D1.6, fhod-1, Y75B8A.6, F21C10.7, cfi-1, nhr-41, shn-1, T23F2.2, Y43F8C.3, set-30, cdh-3, toca-1, rsf-1, F07C6.4
